# intra-Golgi vesicle-mediated transport

Organism: Rattus norvegicus
Source: Gene Ontology annotations
Aspect: biological process
Evidence codes: IBA biological aspect of ancestor; IDA direct assay; IEA electronic annotation; ISO sequence orthology; ISS sequence or structural similarity; TAS traceable author statement

The directed movement of substances within the Golgi, mediated by small transport vesicles. These either fuse with the cis-Golgi or with each other to form the membrane stacks known as the cis-Golgi reticulum (network).

Genes annotated directly (6):
- Cog2 (component of oligomeric golgi complex 2): involved in, IBA; IEA; ISO
- Copb1 (coat protein complex I subunit beta 1): involved in, IDA PMID:1840503; IBA
- Gosr2 (golgi SNAP receptor complex member 2): involved in, ISS; IBA; ISO
- Rab33b (RAB33B, member RAS oncogene family): involved in, IEA; ISO
- Trappc10 (trafficking protein particle complex subunit 10): involved in, IBA; IEA; ISO
- Uso1 (USO1 vesicle transport factor): involved in, TAS PMID:7831324

Genes annotated directly: involved in, IEA (5):
- Cog1 (component of oligomeric golgi complex 1)
- Cog5 (component of oligomeric golgi complex 5)
- Cog6 (component of oligomeric golgi complex 6)
- Cog8 (component of oligomeric golgi complex 8)
- Cope (coat protein complex I subunit epsilon)

Genes annotated directly: involved in, ISO (4):
- Copg2 (coat protein complex I subunit gamma 2)
- Cog3 (component of oligomeric golgi complex 3)
- Copb2 (coat protein complex I subunit beta 2)
- Copz1 (coat protein complex I subunit zeta 1)

Genes annotated directly: involved in, IBA (9):
- Nsf (N-ethylmaleimide sensitive factor, vesicle fusing ATPase)
- Rab6a (RAB6A, member RAS oncogene family)
- Rab6b (RAB6B, member RAS oncogene family)
- Trappc3 (trafficking protein particle complex subunit 3)
- Trappc3l (trafficking protein particle complex subunit 3L)
- Trappc9 (trafficking protein particle complex subunit 9)
- Vti1a (vesicle transport through interaction with t-SNAREs 1A)
- Vti1b (vesicle transport through interaction with t-SNAREs 1B)
- Ykt6 (YKT6 vesicular SNARE protein)

Further genes annotated to more specific terms (6):
- Gosr1 (golgi SNAP receptor complex member 1)
- Dop1a (DOP1 leucine zipper like protein A)
- Golga5 (golgin A5)
- Cog4 (component of oligomeric golgi complex 4)
- Cog7 (component of oligomeric golgi complex 7)
- Cux1 (cut-like homeobox 1)

Identifier: GO:0006891
Synonyms: intra-Golgi transport
Parent terms: is a Golgi vesicle transport
Child terms with annotated genes: retrograde transport, vesicle recycling within Golgi (11); inter-Golgi cisterna vesicle-mediated transport (2)
